Gene set: PE(22:6(4Z,7Z,10Z,13Z,16Z,19Z)/20:5(5Z,8Z,11Z,14Z,17Z))
Species: Homo sapiens
Database: Harmonizome dataset HMDB Metabolites of Enzymes
Link: http://www.hmdb.ca/metabolites/HMDB09698
Set type: metabolite
Association: protein-metabolite associations by manual literature curation
Measurement: association by literature curation

Genes (42):
ABHD4, ATP10A, ATP10B, ATP10D, ATP11A, ATP11B, ATP11C, ATP8A1, ATP8A2, ATP8B1, ATP8B2, ATP8B3, ATP8B4, ATP9A, CEPT1, NAPEPLD, PEBP1, PEBP4, PEMT, PISD, PLA2G10, PLA2G12B, PLA2G1B, PLA2G2D, PLA2G2E,
PLA2G2F, PLA2G3, PLA2G4A, PLA2G4B, PLA2G5, PLA2G6, PLD1, PLD2, PLD3, PLD4, PLSCR1, PLSCR2, PLSCR3, PLSCR4, PLSCR5, PLTP, SELENOI
